Organism: Homo sapiens
Source: Rat Genome Database disease ontology annotations
Evidence codes: IAGP association of genotype and phenotype

Genes annotated directly (11):
- AP3D1 (adaptor related protein complex 3 subunit delta 1): IAGP from ClinVar; IAGP from ClinVar PMID:28492532
- ETV6 (ETS variant transcription factor 6): IAGP from ClinVar PMID:25741868
- F2 (coagulation factor II, thrombin): IAGP from ClinVar PMID:20301327
- ITGA2B (integrin subunit alpha 2b): IAGP from ClinVar PMID:11798398
- KCNC1 (potassium voltage-gated channel subfamily C member 1): IAGP from ClinVar PMID:25401298
- LYST (lysosomal trafficking regulator): IAGP from ClinVar PMID:25741868; IAGP from ClinVar PMID:28492532
- MED12 (mediator complex subunit 12): IAGP from ClinVar PMID:25741868
- NBEAL2 (neurobeachin like 2): IAGP from ClinVar
- PIK3CA (phosphatidylinositol-4,5-bisphosphate 3-kinase catalytic subunit alpha): IAGP from ClinVar PMID:18829572
- PTPN11 (protein tyrosine phosphatase non-receptor type 11): IAGP from ClinVar PMID:11704759
- TGFBR2 (transforming growth factor beta receptor 2): IAGP from ClinVar PMID:17576681

Disease: Menorrhagia
Excessive uterine bleeding during MENSTRUATION.
Identifier: DOID:9003417
Synonyms: Hypermenorrhea
Parent terms: is a Menstruation Disturbances; is a Uterine Hemorrhage
